Disease: Waardenburg syndrome
Species: Rattus norvegicus
Database: Alliance of Genome Resources disease annotations
Description: A syndrome characterized by varying degrees of deafness, minor defects in structures arising from the neural crest and pigmentation anomalies of the hair, the skin and/or the iris of both eyes.
Identifier: DOID:9258
Synonyms: Klein's syndrome; Klein Syndrome; van der Hoeve Halbertsona Waardenburg syndrome; Waardenburg's syndrome; White Forelock (Poliosis) Syndrome with Multiple Congenital Malformations
Parent terms: is a autosomal dominant disease; is a syndrome; is a Multiple Abnormalities
Child terms with annotated genes: ABCD syndrome (1); microphthalmia with limb anomalies (1); PCWH syndrome (2); Waardenburg syndrome type 1 (2); Waardenburg syndrome type 3 (1); Waardenburg Syndrome Type 2 (2); Waardenburg Syndrome Type 4 (3)
Evidence codes: IEA electronic annotation

Associated genes (8):
- Aebp2 (AE binding protein 2): implicated via orthology, IEA based on Aebp2 (Mmu)
- Edn3 (endothelin 3): implicated via orthology, IEA based on EDN3 (Hsa)
- Ednrb (endothelin receptor type B): implicated via orthology, IEA based on EDNRB (Hsa)
- Kitlg (KIT ligand): implicated via orthology, IEA based on KITLG (Hsa)
- Mitf (melanocyte inducing transcription factor): implicated via orthology, IEA based on MITF (Hsa)
- Pax3 (paired box 3): implicated via orthology, IEA based on PAX3 (Hsa)
- Snai2 (snail family transcriptional repressor 2): implicated via orthology, IEA based on Snai2 (Mmu)
- Sox10 (SRY-box transcription factor 10): implicated via orthology, IEA based on sox10 (Dre)

Further genes annotated to more specific terms (2):
Mpz Smoc1
